onchocerciasis
Danio rerio, Alliance of Genome Resources disease annotations

A filariasis that involves parasitic infection caused by the nematode Onchocerca volvulus, which is transmitted to humans through the bite of a blackfly of the genus Simulium. The worms spread throughout the body and, when they die, cause intense itching and a strong immune system response that can destroy nearby tissue. The symptoms include pruritus, dermatitis, blindness, onchocercomata (subcutaneous nodules), and lymphadenopathy.

Identifier: DOID:11678
Synonyms: infection by Onchocerca volvulus; Onchocerca volvulus infection; Onchocerciases; volvulosis
Parent terms: is a filariasis; is a Parasitic Skin Diseases
Evidence codes: IEA electronic annotation

Associated genes (5):
- zgc:123107 (zgc:123107): implicated via orthology, IEA based on HLA-DPA1 (Hsa); IEA based on HLA-DQA1 (Hsa)
- il13 (interleukin 13): marker via orthology, IEA based on IL13 (Hsa)
- si:busm1-194e12.8 (si:busm1-194e12.8): implicated via orthology, IEA based on HLA-DPA1 (Hsa); IEA based on HLA-DQA1 (Hsa)
- mhc2daa (major histocompatibility complex class II DAA gene): implicated via orthology, IEA based on HLA-DQA1 (Hsa)
- mhc2dga (major histocompatibility complex class II DGA gene): implicated via orthology, IEA based on HLA-DQA1 (Hsa); IEA based on HLA-DPA1 (Hsa)
